# response to low fluence blue light stimulus by blue low-fluence system

Organism: Arabidopsis thaliana
Source: Gene Ontology annotations
Aspect: biological process
Evidence codes: IDA direct assay; IEA electronic annotation; IEP expression pattern; IMP mutant phenotype

Any process that results in a change in state or activity of a cell or an organism (in terms of movement, secretion, enzyme production, gene expression, etc.) as a result of the detection of a low fluence blue light stimulus by the blue low-fluence system. Blue light is electromagnetic radiation with a wavelength of between 440 and 500nm. The blue low-fluence system responds to blue light at or below 0.1 micromols/m2. In certain species excitation of the blue low fluence system induces the transcription of a number of nuclear and plastid coded genes.

Genes annotated directly (8):
- CRY1 (cryptochrome 1): involved in, IMP PMID:19558423; IEP PMID:26724867; IEA
- CRY2 (cryptochrome 2): involved in, IMP PMID:19558423; IEP PMID:26724867; IEA
- GCR1 (G-protein-coupled receptor 1): acts upstream of or within, IMP PMID:16415218
- GP ALPHA 1 (G protein alpha subunit 1): acts upstream of or within, IMP PMID:16415218
- PD1 (prephenate dehydratase 1): acts upstream of or within, IMP PMID:16415218
- PHYB (phytochrome B): involved in, IDA PMID:26724867
- PIF4 (phytochrome interacting factor 4): involved in, IDA PMID:26724867
- PIL6 (phytochrome interacting factor 3-like 6): involved in, IDA PMID:26724867

Identifier: GO:0010244
Synonyms: response to low fluence blue light by blf system
Parent terms: is a response to blue light; is a response to low light intensity stimulus
